# MP:0005189 abnormal anogenital distance

Organism: Mus musculus
Source: Enrichr library MGI Mammalian Phenotype 2017
Set type: genes associated with a phenotype

Genes (11):
Nhlh2, Dhh, Ar, Gnrhr, Gnrh1, Kiss1, Efnb2, Fkbp4, Frem1, Kiss1r, Ephb2
